Prochlorococcus marinus str. NATL1A: curated Gene Ontology annotations
Source: UniProt-GOA
Evidence codes: ISS sequence or structural similarity

protein homodimerization activity (molecular function, GO:0042803)
- hemF (Oxygen-dependent coproporphyrinogen-III oxidase): enables, ISS

transaldolase activity (molecular function, GO:0004801)
- tal (Transaldolase): enables, ISS
